# HOXC11 (homeobox C11)

Organism: Homo sapiens
Source: ChEA3 tissue library, upper GI
Content: genes co-expressed with the factor in samples of this tissue

Co-expressed genes (300):
WNT7A PDLIM1 MYBL2 PXN F8A3 NEK2P4 HOXD11 RP5-961K14.1 SSTR5 HMX1 SLC9A3P2 TLX1 C1QL4 RRS1 VAX2 HOXD12 MTX1LP WNT7B SLC25A5P5 XRCC6P2 SCD KRT9 HOXC13 ALX4 AIMP2
GEMIN8P4 ABHD17AP4 EGFR CCT5 PSPHP1 RP11-5P18.10 SRP9P1 ELFN2 EIF5A CHCHD2 RP11-989E6.13 CDC25B FOXM1 PPIAP9 HMGA1P8 PAX7 TUBB4B INHA GJA3 AL021546.6 LHX3 YWHAZP2 ULBP3 DUSP5P1 PKM
TIGD3 ALG1L6P DEFB126 AC018641.7 RP11-146E13.5 RANP1 CHCHD2P8 POLD2P1 COL17A1 YBX1 IQCJ-SCHIP1 RP11-540B6.2 RP11-262H14.5 HSPE1P3 EN1 TEX19 YBX1P2 CRYBB2 HDGF MAP6D1 ANXA2P1 HOXC10 HOXD13 TSSK6 KRT18P28
POTEF CCT6A AJUBA DARS2 MYOF CHMP1A KRT8P14 KLK14 NCAPD2 GTF2IP5 KRT74 MCM7 PFN1 VAV2 RP11-603B24.2 YWHAG RP4-641G12.4 EIF3C FAM201B AHCY RP11-500M8.7 SSU72L5 SUMF2 GAPDHP65 AC078899.1
VOPP1 EIF4H HNRNPA3P12 GAPDHP38 OR7C2 CHCHD2P2 SSU72L2 CCT5P2 PDIA3 TPX2 CDH3 RLN2 SAPCD2 ANLN PADI3 ALPP KPNA2 FSCN1 HNRNPA1P8 TRIP13 FAM53A KLK6 LMNB1 RP11-571M6.15 HNRNPA1P26
ACTL8 USB1 TAS2R38 KRT8P5 HOXC9 GAPDHP58 RP11-216L13.21 HTR6 NRG1 RP11-244F12.1 LDHA CTC-308K20.3 FASN FIBCD1 ANKRD63 RANP6 HNRNPA1P28 RP11-458F8.1 ESPNL PLK1 HNRNPA3P10 XRCC6 UBQLN4P1 CSE1L EEF1A1P16
HOXA10 RP11-61N20.3 ARTN WNT3A EIF3B KCNJ5-AS1 GAPDHP69 RP11-577H5.5 CCT3 PRPS1P2 TARS1 NUTM2F AC090945.1 KRT8P13 NECAB2 RPSAP76 BNIP3P11 NSUN2 ACTBP1 H2BW1 SCRN1 GOT2 SCDP1 SPANXA1 SPANXA2
RANGAP1 TSSK5P HNRNPA1P59 NUP210 CTD-2033A16.2 SPAG1 EMX1 RPN2 HSPD1 CYCSP39 G6PD GOLGA8K CEP55 MSN RP11-565P22.6 ARHGAP42P2 MCM2 POTEKP OXCT2 FERMT1 RP11-550F7.1 KLK9 CCT8 AC097711.1 ITGA6
SLC7A8 ZNF8-ERVK3-1 XRCC6P5 KCNH4 SNRPFP1 TIMCCP1 GAPDH OAS3 EEF1A2 PPIAL4C NKX1-2 BOP1 CYP2F2P ST13P13 RP3-323B6.1 DUSP9 NOL6 RBMXP2 DNAJA2 VN1R20P KRT8P48 EIF4A1P7 HK2P1 SNRPB RP11-34P13.16
NOLC1 ST13P4 CAPN1 ACTG1P11 ACTG1P2 CCDC187 IRAK1 GNB2 RP11-447H19.1 ISG15 SORD KRT8P32 PRNP EIF5AP4 SLC3A2 TPI1P2 LPCAT1 OLR1 SH2D2A TPI1 SLC25A5 YWHAZP4 PKMP5 HSPE1-MOB4 RP11-390G14.1
SPANXC NPBWR1 ZNF488 RP4-738P11.4 NOP2 VSX2 ARF3 SRC NAP1L4P2 PCNPP1 AC002985.3 SETP14 TPM3 IRX2-DT ELAC2 PRR25 ZNF572 TAGLN2 RPL9P29 SPANXD POM121 PLS3 PCNA MTSS2 CD276
HOXD9 SLC7A5 AC096582.9 OR2AG2 LAPTM4B ADRA1B RP11-630I5.1 CDC20 WDR5 LAMA5 CPA5 ST13P12 DAMA-236L13.20 TVP23C-CDRT4 ACTG1P24 HNRNPK RPS2P5 RP11-274B21.4 TUBB2BP1 GRIN2D PTBP1 UCN2 ALYREF YWHAE HSPD1P5
